Organism: Mus musculus
Source: PathWhiz, Enrichment Map gene sets
Note: members projected from human orthologs

Genes (14):
- Aox1 (aldehyde oxidase 1)
- Bst1 (bone marrow stromal cell antigen 1)
- Enpp1 (ectonucleotide pyrophosphatase/phosphodiesterase 1)
- Nadk (NAD kinase)
- Nadsyn1 (NAD synthetase 1)
- Nampt (nicotinamide phosphoribosyltransferase)
- Nmnat2 (nicotinamide nucleotide adenylyltransferase 2)
- Nmrk1 (nicotinamide riboside kinase 1)
- Nnmt (nicotinamide N-methyltransferase)
- Nnt (nicotinamide nucleotide transhydrogenase)
- Nt5c2 (5'-nucleotidase, cytosolic II)
- Nudt12 (nudix hydrolase 12)
- Pnp (purine-nucleoside phosphorylase)
- Qprt (quinolinate phosphoribosyltransferase)

Pathway: Nicotinate and Nicotinamide Metabolism
Identifier: PW000151
